# purine ribonucleotide binding

Organism: Caenorhabditis elegans
Source: Gene Ontology annotations
Aspect: molecular function
Further genes annotated only to more specific terms: 1014
Evidence codes: IEA electronic annotation

Binding to a purine ribonucleotide, any compound consisting of a purine ribonucleoside that is esterified with (ortho)phosphate or an oligophosphate at any hydroxyl group on the ribose moiety.

Genes annotated directly (2):
- drn-1 (GTP-binding protein drn-1): enables, IEA
- ZK524.4 (SNF-related serine/threonine-protein kinase): enables, IEA

Identifier: GO:0032555
Parent terms: is a purine nucleotide binding; is a ribonucleotide binding
Child terms with annotated genes: adenyl ribonucleotide binding (854); guanyl ribonucleotide binding (165)
